Organism: Aspergillus nidulans FGSC A4
Source: Gene Ontology annotations
Aspect: biological process
Evidence codes: IBA biological aspect of ancestor; IEA electronic annotation; IEP expression pattern

Genes annotated directly (4):
- AN5440: involved in, IBA
- ccp1: involved in, IBA
- fgaCat (catalase catC): involved in, IEA
- katG: acts upstream of or within, IEP PMID:11157957

Further genes annotated to more specific terms (14):
ANIA_06045, sodA, sskA, trr1, tpsA, sod2, ANIA_01131, ANIA_00785, ANIA_05324, catA, ANIA_04010, srrA, ste20, ANIA_08553

GO term: response to reactive oxygen species
Any process that results in a change in state or activity of a cell or an organism (in terms of movement, secretion, enzyme production, gene expression, etc.) as a result of a reactive oxygen species stimulus. Reactive oxygen species include singlet oxygen, superoxide, and oxygen free radicals.
Identifier: GO:0000302
Synonyms: response to active oxygen species; response to AOS; response to reactive oxidative species; response to reactive oxygen intermediate; response to ROI; response to ROS
Parent terms: is a response to oxidative stress; is a response to oxygen-containing compound
Child terms with annotated genes: response to oxygen radical (7); cellular response to reactive oxygen species (14); response to hydrogen peroxide (9)
